Organism: Sus scrofa
Source: Gene Ontology annotations
Aspect: cellular component
Evidence codes: IEA electronic annotation

Genes annotated directly (1):
- TGFBR1: part of, IEA

GO term: transforming growth factor beta ligand-receptor complex
A protein complex that is formed by the association of a TGF-beta dimeric ligand with 2 molecules of each receptor molecule, TGF-beta type I receptor and TGF-beta type II receptor. The receptor molecules may form homo- or heterodimers but only once bound by the ligand.
Identifier: GO:0070021
Synonyms: TGF-beta ligand-receptor complex; TGFb ligand-receptor complex; TGFbeta ligand-receptor complex
Parent terms: is a plasma membrane signaling receptor complex; is a serine/threonine protein kinase complex
